Organism: Mus musculus
Source: Gene Ontology annotations
Aspect: biological process
Further genes annotated only to more specific terms: 826
Evidence codes: IBA biological aspect of ancestor; IEA electronic annotation; IMP mutant phenotype; ISO sequence orthology; ISS sequence or structural similarity; NAS non-traceable author statement

Genes annotated directly (13):
- Snrpf (small nuclear ribonucleoprotein polypeptide F): involved in, ISS; ISO
- Lsm4 (LSM4 homolog, U6 small nuclear RNA and mRNA degradation associated): involved in, IBA
- Tdrd6 (tudor domain containing 6): involved in, IMP PMID:28263986
- Snrpg (small nuclear ribonucleoprotein polypeptide G): involved in, ISS
- Prmt5 (protein arginine N-methyltransferase 5): involved in, NAS PMID:11756452; ISS; ISO
- Smn1 (survival motor neuron 1): involved in, ISS; IBA
- Snrpe (small nuclear ribonucleoprotein E): involved in, ISS; IBA; ISO
- Wdr77 (WD repeat domain 77): involved in, NAS PMID:11756452
- Gemin4 (gem nuclear organelle associated protein 4): involved in, IEA; ISO
- Snrpc (U1 small nuclear ribonucleoprotein C): involved in, IEA; ISO
- Gemin5 (gem nuclear organelle associated protein 5): involved in, ISS; IBA; ISO
- Coil (coilin): involved in, IBA
- Clns1a (chloride channel, nucleotide-sensitive, 1A): involved in, NAS PMID:11756452; IEA; ISS; IBA; 1 more

Genes annotated directly: involved in, ISS; IEA; ISO (5):
Prmt7, Snrpb, Tssc4, Sart3, Prpf4b

Genes annotated directly: involved in, ISS; IBA; IEA; ISO (5):
- Strap (serine/threonine kinase receptor associated protein)
- Snrpd2 (small nuclear ribonucleoprotein D2)
- Gemin6 (gem nuclear organelle associated protein 6)
- Ddx20 (DEAD box helicase 20)
- Gemin7 (gem nuclear organelle associated protein 7)

Genes annotated directly: involved in, IEA; ISS; IBA; ISO (4):
Gemin2, Gemin8, Snrpd1, Snrpd3

Complexes and other annotated entities (1):
- Methylosome: involved in, NAS PMID:11756452

GO term: spliceosomal snRNP assembly
The aggregation, arrangement and bonding together of one or more snRNA and multiple protein components to form a ribonucleoprotein complex that is involved in formation of the spliceosome.
Identifier: GO:0000387
Parent terms: is a protein-RNA complex assembly; part of mRNA splicing, via spliceosome
Child terms with annotated genes: spliceosomal tri-snRNP complex assembly (829)
